Phenotype: Cryptorchidism
Organism: Homo sapiens
Source: Human Phenotype Ontology gene annotations (part 3 of 3)
Testis in inguinal canal. That is, absence of one or both testes from the scrotum owing to failure of the testis or testes to descend through the inguinal canal to the scrotum.
Identifier: HP:0000028
Synonyms: Cryptorchism; Undescended testes; Undescended testis
Parent terms: is a Abnormal testis morphology
Child terms with annotated genes: Bilateral cryptorchidism (62); Unilateral cryptorchidism (24)

Genes with this phenotype in their diseases, continued:
- POMGNT1: Walker-Warburg syndrome (ORPHA:899, frequent)
- POMGNT2: Walker-Warburg syndrome (ORPHA:899, frequent)
- POMK (protein O-mannose kinase): Walker-Warburg syndrome (ORPHA:899, frequent)
- POMT1: muscular dystrophy-dystroglycanopathy (congenital with brain and eye anomalies), type A1 (OMIM:236670, 1/1); Congenital muscular dystrophy with intellectual disability (ORPHA:370968, occasional); Walker-Warburg syndrome (ORPHA:899, frequent)
- POMT2: muscular dystrophy-dystroglycanopathy (congenital with brain and eye anomalies), type A1 (OMIM:236670, 1/1); Congenital muscular dystrophy with intellectual disability (ORPHA:370968, occasional); Walker-Warburg syndrome (ORPHA:899, frequent); 1 more
- POR: Congenital adrenal hyperplasia due to cytochrome P450 oxidoreductase deficiency (ORPHA:95699, occasional); Antley-Bixler syndrome with genital anomalies and disordered steroidogenesis (OMIM:201750)
- PORCN: focal dermal hypoplasia (OMIM:305600)
- POU3F3: snijders blok-fisher syndrome (OMIM:618604, 3/11)
- POU6F2: Nephroblastoma (ORPHA:654, occasional)
- PPFIA3: PPFIA3-related neurodevelopmental disorder (OMIM:621122, 1/2)
- PPFIBP1: neurodevelopmental disorder with seizures, microcephaly, and brain abnormalities (OMIM:620024, 3/10)
- PPP1CB: Noonan syndrome-like disorder with loose anagen hair (ORPHA:2701, occasional); Noonan syndrome-like disorder with loose anagen hair 2 (OMIM:617506, 1/2)
- PPP1R12A: genitourinary and/or brain malformation syndrome (OMIM:618820, 3/4)
- PPP1R15B: microcephaly, short stature, and impaired glucose metabolism 2 (OMIM:616817, occasional)
- PRDM13: cerebellar dysfunction, impaired intellectual development, and hypogonadotropic hypogonadism (OMIM:619761, 2/2)
- PRDM16: 1p36 deletion syndrome (ORPHA:1606, occasional)
- PRIM1: primordial dwarfism-immunodeficiency-lipodystrophy syndrome (OMIM:620005, 2/3)
- PRKACA: Ellis-Van Creveld syndrome (ORPHA:289, frequent)
- PRKACB: Ellis-Van Creveld syndrome (ORPHA:289, frequent)
- PRKAR1A: Acrodysostosis 1 with or without hormone resistance (OMIM:101800, 3/4); Acrodysostosis (ORPHA:950, frequent)
- PRKCZ (protein kinase C zeta): 1p36 deletion syndrome (ORPHA:1606, occasional)
- PRMT7: Short stature-brachydactyly-obesity-global developmental delay syndrome (ORPHA:464288, frequent)
- PROK2: hypogonadotropic hypogonadism 4 with or without anosmia (OMIM:610628, 1/3); hypogonadotropic hypogonadism 7 with or without anosmia (OMIM:146110); Kallmann syndrome (ORPHA:478, frequent); 1 more
- PROKR2: Septo-optic dysplasia spectrum (ORPHA:3157, frequent); hypogonadotropic hypogonadism 3 with or without anosmia (OMIM:244200, 2/8); Pituitary stalk interruption syndrome (ORPHA:95496, occasional); 3 more
- PRPS1: phosphoribosylpyrophosphate synthetase superactivity (OMIM:300661, 1/1)
- PSMC1: neurodevelopmental disorder with poor growth, spastic tetraplegia, and hearing loss (OMIM:620071, 3/3)
- PSMD12 (proteasome 26S subunit, non-ATPase 12): Stankiewicz-Isidor syndrome (OMIM:617516, 1/3)
- PTCH1: Gorlin syndrome (ORPHA:377, occasional)
- PTCH2: Gorlin syndrome (ORPHA:377, occasional)
- PTDSS1 (phosphatidylserine synthase 1): Lenz-Majewski hyperostotic dwarfism (OMIM:151050, 2/2); Lenz-Majewski hyperostotic dysplasia (ORPHA:2658, frequent)
- PTPN11: Noonan syndrome with multiple lentigines (ORPHA:500, frequent); Noonan syndrome (ORPHA:648, frequent); LEOPARD syndrome 1 (OMIM:151100); 1 more
- PTPRF: breasts and/or nipples, aplasia or hypoplasia of, 2 (OMIM:616001, 1/2)
- PUM1: neurodevelopmental disorder with motor abnormalities, seizures, and facial dysmorphism (OMIM:620719, 2/2)
- PWAR1: Prader-Willi syndrome (OMIM:176270, 118/130)
- PWRN1 (Prader-Willi region non-protein coding RNA 1): Prader-Willi syndrome (OMIM:176270, 118/130)
- PYCR1 (pyrroline-5-carboxylate reductase 1): PYCR1-related de Barsy syndrome (OMIM:614438, 1/1)
- RAB18: Micro syndrome (ORPHA:2510, very frequent)
- RAB23: Carpenter syndrome (ORPHA:65759, very frequent); RAB23-related Carpenter syndrome (OMIM:201000)
- RAB3GAP1: Warburg micro syndrome 1 (OMIM:600118); Micro syndrome (ORPHA:2510, very frequent); Cataract-intellectual disability-hypogonadism syndrome (ORPHA:1387, frequent)
- RAB3GAP2: Micro syndrome (ORPHA:2510, very frequent); Martsolf syndrome 1 (OMIM:212720, 1/1); Cataract-intellectual disability-hypogonadism syndrome (ORPHA:1387, frequent); 1 more
- RAC1: Microcephaly-corpus callosum and cerebellar vermis hypoplasia-facial dysmorphism-intellectual disability syndrome (ORPHA:500159, occasional)
- RAC3: neurodevelopmental disorder with structural brain anomalies and dysmorphic facies (OMIM:618577, 1/4)
- RAD21: Cornelia de Lange syndrome (ORPHA:199, frequent)
- RAD51: Fanconi anemia (ORPHA:84, occasional)
- RAD51C: Fanconi anemia (ORPHA:84, occasional); Fanconi anemia complementation group O (OMIM:613390, 1/2)
- RAF1: Noonan syndrome with multiple lentigines (ORPHA:500, frequent); Large/giant congenital melanocytic nevus (ORPHA:626, very rare); Noonan syndrome (ORPHA:648, frequent); 1 more
- RAPSN: Fetal akinesia deformation sequence (ORPHA:994, frequent); fetal akinesia deformation sequence 2 (OMIM:618388, 1/1)
- RARB (retinoic acid receptor beta): microphthalmia, syndromic 12 (OMIM:615524, 1/5)
- RASA2: Noonan syndrome (ORPHA:648, frequent)
- RBM10: TARP syndrome (ORPHA:2886, occasional)
- RBMY1A1: Chromosome Y microdeletion syndrome (ORPHA:1646, occasional)
- RECQL4 (RecQ like helicase 4): Rothmund-Thomson syndrome type 2 (OMIM:268400); Rothmund-Thomson syndrome type 2 (ORPHA:221016, occasional)
- RERE: 1p36 deletion syndrome (ORPHA:1606, occasional); RERE-related neurodevelopmental syndrome (ORPHA:494344, occasional); neurodevelopmental disorder with or without anomalies of the brain, eye, or heart (OMIM:616975, 1/7)
- REST: Nephroblastoma (ORPHA:654, occasional)
- RFC2: Williams syndrome (ORPHA:904, occasional)
- RFWD3: Fanconi anemia (ORPHA:84, occasional)
- RIN2: RIN2 syndrome (OMIM:613075, 1/3); RIN2 syndrome (ORPHA:217335, occasional)
- RIPPLY2: Autosomal recessive spondylocostal dysostosis (ORPHA:2311, occasional)
- RIT1: Noonan syndrome 8 (OMIM:615355, 10/15); Noonan syndrome (ORPHA:648, frequent)
- RLIM: intellectual disability, X-linked 61 (OMIM:300978)
- RNF113A: Trichothiodystrophy (ORPHA:33364, occasional)
- RNU2-2: developmental and epileptic encephalopathy 119 (OMIM:621304, 1/4)
- RNU4ATAC: microcephalic osteodysplastic primordial dwarfism type I (OMIM:210710, 11/20); Microcephalic osteodysplastic primordial dwarfism types I and III (ORPHA:2636, frequent)
- RNU5B-1: neurodevelopmental disorder with seizures and joint laxity (OMIM:621302, 1/4)
- RNU6ATAC: Mendez-Johnson immunoneurologic syndrome (OMIM:621585, 1/1)
- ROBO1: Pituitary stalk interruption syndrome (ORPHA:95496, occasional); neurooculorenal syndrome (OMIM:620305, 1/1)
- ROR2: Autosomal recessive Robinow syndrome (ORPHA:1507, frequent); autosomal recessive Robinow syndrome (OMIM:268310, 5/10)
- RORA: intellectual developmental disorder with or without epilepsy or cerebellar ataxia (OMIM:618060, 1/8)
- RPGRIP1: Meckel syndrome (ORPHA:564, frequent)
- RPGRIP1L: Meckel syndrome (ORPHA:564, frequent)
- RPL10: intellectual developmental disorder, X-linked, syndromic 35 (OMIM:300998, 1/2); X-linked microcephaly-growth retardation-prognathism-cryptorchidism syndrome (ORPHA:435938, obligate); X-linked intellectual disability-cerebellar hypoplasia-spondylo-epiphyseal dysplasia syndrome (ORPHA:459070, frequent)
- RRAS: Noonan syndrome (ORPHA:648, frequent)
- RRAS2: Noonan syndrome (ORPHA:648, frequent)
- RREB1: 22q11.2 deletion syndrome (ORPHA:567, occasional)
- RSPO2: Tetraamelia-multiple malformations syndrome (ORPHA:3301, frequent)
- RTL1: Temple syndrome due to maternal uniparental disomy of chromosome 14 (ORPHA:96184, occasional); Kagami-Ogata syndrome due to paternal uniparental disomy of chromosome 14 (ORPHA:96334, occasional)
- RTTN: Microcephalic cortical malformations-short stature due to RTTN deficiency (ORPHA:468631, occasional)
- RXYLT1: Walker-Warburg syndrome (ORPHA:899, frequent)
- RYR1 (ryanodine receptor 1): Congenital multicore myopathy with external ophthalmoplegia (ORPHA:98905, occasional); King Denborough syndrome (OMIM:619542, 1/3); Autosomal dominant centronuclear myopathy (ORPHA:169189, occasional)
- SALL1: Townes-Brocks syndrome 1 (OMIM:107480); Townes-Brocks syndrome (ORPHA:857, frequent)
- SAMD9: MIRAGE syndrome (OMIM:617053, 2/6)
- SATB2: SATB2-associated syndrome due to a chromosomal rearrangement (ORPHA:251028, occasional)
- SCAPER: Bardet-Biedl syndrome (ORPHA:110, occasional)
- SCLT1: Bardet-Biedl syndrome (ORPHA:110, occasional)
- SCYL2: arthrogryposis multiplex congenita 4, neurogenic, with agenesis of the corpus callosum (OMIM:618766, 3/3)
- SDCCAG8 (SHH signaling and ciliogenesis regulator SDCCAG8): Bardet-Biedl syndrome (ORPHA:110, occasional)
- SEC23A: craniolenticulosutural dysplasia (OMIM:607812, 2/3)
- SEC24C (SEC24 homolog C, COPII component): 22q11.2 deletion syndrome (ORPHA:567, occasional)
- SEMA3A: hypogonadotropic hypogonadism 7 with or without anosmia (OMIM:146110); Kallmann syndrome (ORPHA:478, frequent); hypogonadotropic hypogonadism 16 with or without anosmia (OMIM:614897, 1/2)
- SEMA3E: CHARGE syndrome (ORPHA:138, very frequent); hypogonadotropic hypogonadism 7 with or without anosmia (OMIM:146110)
- SETBP1: intellectual developmental disorder, autosomal dominant 29 (OMIM:616078, 3/13)
- SETD5: Distal deletion 3p syndrome (ORPHA:1620, frequent)
- SGPL1 (sphingosine-1-phosphate lyase 1): nephrotic syndrome 14 (OMIM:617575)
- SHOC2: Noonan syndrome-like disorder with loose anagen hair (ORPHA:2701, occasional); Noonan syndrome-like disorder with loose anagen hair 1 (OMIM:607721, 2/4)
- SIAH1 (siah E3 ubiquitin protein ligase 1): Buratti-Harel syndrome (OMIM:619314, 2/3)
- SIM1: SIM1-related Prader-Willi-like syndrome (ORPHA:398079, very frequent)
- SIN3A: 15q24 microdeletion syndrome (ORPHA:94065, occasional)
- SIX6: anophthalmia/microphthalmia-esophageal atresia syndrome (OMIM:206900)
- SKI: 1p36 deletion syndrome (ORPHA:1606, occasional); Shprintzen-Goldberg syndrome (ORPHA:2462, occasional); Shprintzen-Goldberg syndrome (OMIM:182212, 1/13)
- SLC16A2: Allan-Herndon-Dudley syndrome (ORPHA:59, occasional)
- SLC18A3: Fetal akinesia deformation sequence (ORPHA:994, frequent)
- SLC19A2 (solute carrier family 19 member 2): thiamine-responsive megaloblastic anemia syndrome (OMIM:249270, occasional)
- SLC25A24: Fontaine progeroid syndrome (OMIM:612289, 2/2)
- SLC26A2: Diastrophic dysplasia (ORPHA:628, occasional)
- SLC30A7: ZIEGLER-HUANG SYNDROME (OMIM:620501, 1/2)
- SLC35D1: Schneckenbecken dysplasia (ORPHA:3144, frequent)
- SLX4: Fanconi anemia complementation group P (OMIM:613951, occasional); Fanconi anemia (ORPHA:84, occasional)
- SMAD4: Myhre syndrome (ORPHA:2588, frequent); Myhre syndrome (OMIM:139210, 2/5)
- SMARCA2: intellectual disability-sparse hair-brachydactyly syndrome (OMIM:601358, 2/3); Nicolaides-Baraitser syndrome (ORPHA:3051, frequent); blepharophimosis-impaired intellectual development syndrome (OMIM:619293, 3/7)
- SMARCA4: Coffin-Siris syndrome (ORPHA:1465, frequent)
- SMARCB1: Coffin-Siris syndrome (ORPHA:1465, frequent)
- SMARCC2: Coffin-Siris syndrome 8 (OMIM:618362, 2/12); Coffin-Siris syndrome (ORPHA:1465, frequent)
- SMARCD1: Coffin-Siris syndrome (ORPHA:1465, frequent)
- SMARCE1: Coffin-Siris syndrome (ORPHA:1465, frequent)
- SMC1A (structural maintenance of chromosomes 1A): Cornelia de Lange syndrome (ORPHA:199, frequent)
- SMC3: Cornelia de Lange syndrome (ORPHA:199, frequent); Cornelia de Lange syndrome 3 (OMIM:610759, 2/16)
- SMCHD1: arhinia, choanal atresia, and microphthalmia (OMIM:603457); Hyposmia-nasal and ocular hypoplasia-hypogonadotropic hypogonadism syndrome (ORPHA:2250, frequent)
- SMOC1: Microphthalmia with limb anomalies (ORPHA:1106, occasional)
- SMS: intellectual developmental disorder, X-linked, syndromic, Snyder-Robinson type (OMIM:309583); X-linked intellectual disability, Snyder type (ORPHA:3063, occasional)
- SNHG14: Prader-Willi syndrome (OMIM:176270, 118/130)
- SNORD115-1: Prader-Willi syndrome (OMIM:176270, 118/130)
- SNORD116-1: Prader-Willi syndrome (OMIM:176270, 118/130)
- SNRPN: Prader-Willi syndrome due to maternal uniparental disomy of chromosome 15 (ORPHA:98754, very frequent); Prader-Willi syndrome due to paternal deletion of 15q11q13 type 2 (ORPHA:177904, very frequent); Prader-Willi syndrome due to paternal deletion of 15q11q13 type 1 (ORPHA:177901, very frequent)
- SOS1 (SOS Ras/Rac guanine nucleotide exchange factor 1): Noonan syndrome 4 (OMIM:610733, 5/9); Noonan syndrome (ORPHA:648, frequent)
- SOS2: Noonan syndrome 9 (OMIM:616559, 1/1); Noonan syndrome (ORPHA:648, frequent)
- SOX10: PCWH syndrome (OMIM:609136, 2/2); Waardenburg syndrome type 4C (OMIM:613266); hypogonadotropic hypogonadism 7 with or without anosmia (OMIM:146110); 1 more
- SOX11: Coffin-Siris syndrome (ORPHA:1465, frequent)
- SOX2: Septo-optic dysplasia spectrum (ORPHA:3157, frequent); anophthalmia/microphthalmia-esophageal atresia syndrome (OMIM:206900); Anophthalmia/microphthalmia-esophageal atresia syndrome (ORPHA:77298, frequent)
- SOX3: Septo-optic dysplasia spectrum (ORPHA:3157, frequent)
- SOX4: Coffin-Siris syndrome (ORPHA:1465, frequent)
- SOX5: Large/giant congenital melanocytic nevus (ORPHA:626, very rare)
- SOX9: 46,XY partial gonadal dysgenesis (ORPHA:251510, frequent); 46,XX ovotesticular difference of sex development (ORPHA:2138, very frequent)
- SPECC1L: SPECC1L-related hypertelorism syndrome (ORPHA:1519, frequent)
- SPEN: 1p36 deletion syndrome (ORPHA:1606, occasional)
- SPRED2: Noonan syndrome 14 (OMIM:619745, 1/2); Noonan syndrome (ORPHA:648, frequent)
- SPRY4 (sprouty RTK signaling antagonist 4): hypogonadotropic hypogonadism 7 with or without anosmia (OMIM:146110); Kallmann syndrome (ORPHA:478, frequent); Normosmic congenital hypogonadotropic hypogonadism (ORPHA:432, very frequent)
- SRA1 (steroid receptor RNA activator 1): hypogonadotropic hypogonadism 7 with or without anosmia (OMIM:146110)
- SRCAP: developmental delay, hypotonia, musculoskeletal defects, and behavioral abnormalities (OMIM:619595, 1/17); Floating-Harbor syndrome (ORPHA:2044, occasional); Floating-Harbor syndrome (OMIM:136140, 1/11)
- SRD5A2: 46,XY difference of sex development due to 5-alpha-reductase 2 deficiency (ORPHA:753, very frequent); 46,XY disorder of sex development due to 5-alpha-reductase 2 deficiency (OMIM:264600)
- SRY: 46,XY partial gonadal dysgenesis (ORPHA:251510, frequent); 46,XX ovotesticular difference of sex development (ORPHA:2138, very frequent); 45,X/46,XY mixed gonadal dysgenesis (ORPHA:1772, very frequent)
- STAC3: Bailey-Bloch congenital myopathy (OMIM:255995); Native American myopathy (ORPHA:168572, frequent)
- STAG1: intellectual developmental disorder, autosomal dominant 47 (OMIM:617635, 2/9); STAG1-related intellectual disability-facial dysmorphism-gastroesophageal reflux syndrome (ORPHA:502434, frequent)
- STAR: Familial glucocorticoid deficiency (ORPHA:361, occasional)
- STRA6 (signaling receptor and transporter of retinol STRA6): microphthalmia, syndromic 9 (OMIM:601186); Matthew-Wood syndrome (ORPHA:2470, occasional)
- STS: Syndromic recessive X-linked ichthyosis (ORPHA:281090, occasional); Recessive X-linked ichthyosis (ORPHA:461, occasional); recessive X-linked ichthyosis (OMIM:308100, 4/35)
- STT3A: STT3A-CDG (ORPHA:370921, frequent)
- STT3B: STT3B-CDG (ORPHA:370924, frequent); STT3B-congenital disorder of glycosylation (OMIM:615597, 1/1)
- STX1A: Williams syndrome (ORPHA:904, occasional)
- STXBP1: 9q33.3q34.11 microdeletion syndrome (ORPHA:495818, occasional)
- SUFU: Gorlin syndrome (ORPHA:377, occasional)
- SUZ12: Imagawa-Matsumoto syndrome (OMIM:618786, 4/8); Weaver syndrome (ORPHA:3447, occasional)
- SYNE1: Autosomal recessive myogenic arthrogryposis multiplex congenita (ORPHA:319332, frequent); arthrogryposis multiplex congenita 3, myogenic type (OMIM:618484, 1/1)
- TAC3: hypogonadotropic hypogonadism 7 with or without anosmia (OMIM:146110); Normosmic congenital hypogonadotropic hypogonadism (ORPHA:432, very frequent)
- TACR3: hypogonadotropic hypogonadism 7 with or without anosmia (OMIM:146110); Kallmann syndrome (ORPHA:478, frequent); Normosmic congenital hypogonadotropic hypogonadism (ORPHA:432, very frequent); 1 more
- TAF4: intellectual developmental disorder, autosomal dominant 73 (OMIM:620450, 1/1)
- TAF6: Alazami-Yuan syndrome (OMIM:617126, 1/4)
- TARS1: Trichothiodystrophy (ORPHA:33364, occasional)
- TASP1: Suleiman-El-Hattab syndrome (OMIM:618950, 3/3)
- TBC1D20: Warburg micro syndrome 4 (OMIM:615663, 2/2); Micro syndrome (ORPHA:2510, very frequent)
- TBCE: hypoparathyroidism-retardation-dysmorphism syndrome (OMIM:241410); Sanjad-Sakati syndrome (ORPHA:2323, occasional)
- TBCK: hypotonia, infantile, with psychomotor retardation and characteristic facies 3 (OMIM:616900, 3/5); TBCK-related encephalopathy-severe hypotonia-craniofacial dysmorphism syndrome (ORPHA:488632, very rare)
- TBL1XR1: Pierpont syndrome (OMIM:602342, 1/1); Pierpont syndrome (ORPHA:487825, occasional)
- TBL2: Williams syndrome (ORPHA:904, occasional)
- TBX1 (T-box transcription factor 1): 22q11.2 deletion syndrome (ORPHA:567, occasional); velocardiofacial syndrome (OMIM:192430, 3/38); Tetralogy of Fallot (ORPHA:3303, frequent)
- TBX22: Abruzzo-Erickson syndrome (ORPHA:921, occasional)
- TBX3: Ulnar-mammary syndrome (ORPHA:3138, frequent)
- TBX4: Tetraamelia-multiple malformations syndrome (ORPHA:3301, frequent)
- TBX6: Autosomal recessive spondylocostal dysostosis (ORPHA:2311, occasional)
- TCF12: hypogonadotropic hypogonadism 26 with or without anosmia (OMIM:619718, 11/12)
- TCF4: Pitt-Hopkins syndrome (OMIM:610954, 1/4); Pitt-Hopkins syndrome (ORPHA:2896, occasional)
- TCOF1: Treacher Collins syndrome 1 (OMIM:154500); Treacher-Collins syndrome (ORPHA:861, occasional)
- TCTN1: Meckel syndrome (ORPHA:564, frequent)
- TCTN2: Meckel syndrome (ORPHA:564, frequent)
- TCTN3: Meckel syndrome (ORPHA:564, frequent)
- TDRD9: spermatogenic failure 30 (OMIM:618110, 2/5)
- TFAP2A: branchiooculofacial syndrome (OMIM:113620)
- TGDS: Catel-Manzke syndrome (OMIM:616145)
- THOC2: intellectual developmental disorder, X-linked, syndromic, Kumar type (OMIM:300957, 7/32)
- TIAM1: neurodevelopmental disorder with language delay and seizures (OMIM:619908, 2/4)
- TINF2: dyskeratosis congenita, autosomal dominant 3 (OMIM:613990)
- TMEM107: Meckel syndrome (ORPHA:564, frequent)
- TMEM216: Meckel syndrome (ORPHA:564, frequent)
- TMEM231: Meckel syndrome (ORPHA:564, frequent)
- TMEM237: Meckel syndrome (ORPHA:564, frequent)
- TMEM270: Williams syndrome (ORPHA:904, occasional)
- TMEM67: Meckel syndrome (ORPHA:564, frequent)
- TMEM70: mitochondrial complex V (ATP synthase) deficiency, nuclear type 2 (OMIM:614052); TMEM70-related mitochondrial encephalo-cardio-myopathy (ORPHA:1194, frequent)
- TMEM94: intellectual developmental disorder with cardiac defects and dysmorphic facies (OMIM:618316, 1/4)
- TNRC6B: global developmental delay with speech and behavioral abnormalities (OMIM:619243, 1/12)
- TOE1: Pontocerebellar hypoplasia type 7 (ORPHA:284339, frequent); pontocerebellar hypoplasia type 7 (OMIM:614969, 4/5)
- TOGARAM1: Joubert syndrome 37 (OMIM:619185, 1/4)
- TP63: ectrodactyly, ectodermal dysplasia, and cleft lip-palate syndrome 3 (OMIM:604292)
- TPM2: arthrogryposis, distal, type 1A (OMIM:108120)
- TRIM28: Nephroblastoma (ORPHA:654, occasional)
- TRIM32: Bardet-Biedl syndrome (ORPHA:110, occasional)
- TRIP13: Nephroblastoma (ORPHA:654, occasional)
- TRIP4: Congenital muscular dystrophy-respiratory failure-skin abnormalities-joint hyperlaxity syndrome (ORPHA:486815, occasional)
- TRPM3 (transient receptor potential cation channel subfamily M member 3): neurodevelopmental disorder with hypotonia, dysmorphic facies, and skeletal anomalies, with or without seizures (OMIM:620224, 1/8)
- TRRAP: developmental delay with or without dysmorphic facies and autism (OMIM:618454, 1/6)
- TSHZ3: 19q13.11 microdeletion syndrome (ORPHA:217346, frequent)
- TSPY1: Chromosome Y microdeletion syndrome (ORPHA:1646, occasional)
- TSPYL1: Sudden infant death-dysgenesis of the testes syndrome (ORPHA:168593, very frequent); sudden infant death-dysgenesis of the testes syndrome (OMIM:608800)
- TTC5: neurodevelopmental disorder with cerebral atrophy and variable facial dysmorphism (OMIM:619244, 2/5)
- TTC8: Bardet-Biedl syndrome (ORPHA:110, occasional)
- TUBA1A: Fetal akinesia deformation sequence (ORPHA:994, frequent)
- TUBB: Multiple benign circumferential skin creases on limbs (ORPHA:2505, occasional)
- TWIST1: Saethre-Chotzen syndrome (ORPHA:794, occasional)
- TWIST2: Barber-Say syndrome (OMIM:209885, 1/3)
- TXNDC15: Meckel syndrome (ORPHA:564, frequent)
- TXNRD2: Familial glucocorticoid deficiency (ORPHA:361, occasional)
- UBA1: infantile-onset X-linked spinal muscular atrophy (OMIM:301830); Infantile-onset X-linked spinal muscular atrophy (ORPHA:1145, occasional)
- UBE2A: X-linked intellectual disability, Nascimento type (ORPHA:163956, occasional)
- UBE2T: Fanconi anemia (ORPHA:84, occasional)
- UBE4B: 1p36 deletion syndrome (ORPHA:1606, occasional)
- UBR1: Johanson-Blizzard syndrome (OMIM:243800)
- UBR5: neurodevelopmental disorder with speech delay and behavioral abnormalities (OMIM:621372, 1/1)
- UBR7: Li-Campeau syndrome (OMIM:619189, 5/6)
- UFD1: 22q11.2 deletion syndrome (ORPHA:567, occasional)
- UGGT1: Congenital disorder of glycosylation, type IICC (OMIM:621381, 2/2)
- UNC13A: neurodevelopmental disorder with hypotonia, epilepsy, and absent speech (OMIM:621455, 1/1)
- UQCC2: mitochondrial complex III deficiency nuclear type 7 (OMIM:615824, 1/1)
- USP7: Hao-Fountain syndrome due to USP7 mutation (OMIM:616863, 3/4); Hao-Fountain syndrome due to 16p13.2 microdeletion (ORPHA:500055, occasional)
- USP9Y: Chromosome Y microdeletion syndrome (ORPHA:1646, occasional)
- VAC14 (VAC14 component of PIKFYVE complex): Yunis-Varon syndrome (ORPHA:3472, occasional)
- VAMP7: 46,XY partial gonadal dysgenesis (ORPHA:251510, frequent)
- VANGL1: Caudal regression syndrome (ORPHA:3027, occasional)
- VPS13B: Cohen syndrome (ORPHA:193, occasional)
- VPS35L: Ritscher-Schinzel syndrome 3 (OMIM:619135, 1/1)
- VPS37D: Williams syndrome (ORPHA:904, occasional)
- WBP4: NEURODEVELOPMENTAL DISORDER WITH HYPOTONIA, FEEDING DIFFICULTIES, FACIAL DYSMORPHISM, AND BRAIN ABNORMALITIES (OMIM:620852, 1/3)
- WDPCP: Bardet-Biedl syndrome (ORPHA:110, occasional); Heart defect-tongue hamartoma-polysyndactyly syndrome (ORPHA:1338, frequent)
- WDR11: Pituitary stalk interruption syndrome (ORPHA:95496, occasional); hypogonadotropic hypogonadism 7 with or without anosmia (OMIM:146110); Kallmann syndrome (ORPHA:478, frequent); 2 more
- WDR35: Short rib-polydactyly syndrome, Verma-Naumoff type (ORPHA:93271, frequent)
- WDR62: microcephaly 2, primary, autosomal recessive, with or without cortical malformations (OMIM:604317, 1/9)
- WDR83OS: neurodevelopmental disorder with variable familial hypercholanemia (OMIM:621016, 2/7)
- WHCR: Wolf-Hirschhorn syndrome (OMIM:194190, 50%)
- WNK3: Prieto syndrome (OMIM:309610)
- WNT3: Tetraamelia-multiple malformations syndrome (ORPHA:3301, frequent)
- WNT5A: autosomal dominant Robinow syndrome 1 (OMIM:180700); Autosomal dominant Robinow syndrome (ORPHA:3107, frequent)
- WNT7A: phocomelia, Schinzel type (OMIM:276820, 2/3); Phocomelia, Schinzel type (ORPHA:2879, occasional)
- WNT7B: Matthew-Wood syndrome (ORPHA:2470, occasional)
- WT1 (WT1 transcription factor): 46,XY partial gonadal dysgenesis (ORPHA:251510, frequent); Meacham syndrome (ORPHA:3097, frequent); Nephroblastoma (ORPHA:654, occasional); 2 more
- WWOX: 46,XY partial gonadal dysgenesis (ORPHA:251510, frequent)
- XPA: Xeroderma pigmentosum (ORPHA:910, frequent)
- XPC: Xeroderma pigmentosum (ORPHA:910, frequent)
- XRCC2: Fanconi anemia (ORPHA:84, occasional)
- XRCC4: short stature, microcephaly, and endocrine dysfunction (OMIM:616541, 12/12)
- YY1 (YY1 transcription factor): Gabriele-de Vries syndrome (ORPHA:506358, occasional); Gabriele de Vries syndrome (OMIM:617557, 1/5)
- ZBTB20: Primrose syndrome (OMIM:259050, 3/4)
- ZEB2: Mowat-Wilson syndrome (OMIM:235730, 51/123); Mowat-Wilson syndrome due to a ZEB2 point mutation (ORPHA:261552, frequent); Mowat-Wilson syndrome due to monosomy 2q22 (ORPHA:261537, frequent); 1 more
- ZFPM2: 46,XY partial gonadal dysgenesis (ORPHA:251510, frequent); diaphragmatic hernia 3 (OMIM:610187, 1/1); Tetralogy of Fallot (ORPHA:3303, frequent)
- ZFX: intellectual developmental disorder, X-linked, syndromic 37 (OMIM:301118, 5/14)
- ZMIZ1: neurodevelopmental disorder with dysmorphic facies and distal skeletal anomalies (OMIM:618659)
- ZMYM2: neurodevelopmental-craniofacial syndrome with variable renal and cardiac abnormalities (OMIM:619522, 1/8)
- ZMYM3: intellectual developmental disorder, X-linked 112 (OMIM:301111, 2/2)
- ZNF462: Weiss-Kruszka Syndrome (ORPHA:502430, occasional)
- ZNF699: DEGCAGS syndrome (OMIM:619488, 3/13)
- ZSCAN10: otofacial neurodevelopmental syndrome (OMIM:620910, 1/2)
- ZSWIM6: acromelic frontonasal dysostosis (OMIM:603671, 2/4); Acromelic frontonasal dysplasia (ORPHA:1827, occasional)

Genes in whose patients this phenotype was looked for and not seen (3):
- FGD1 : Aarskog-Scott syndrome, X-linked (OMIM:305400, 0/2)
- SPATA22 (spermatogenesis associated 22): spermatogenic failure 96 (OMIM:621001, 0/2)
- ARID2 : Coffin-Siris syndrome 6 (OMIM:617808, 0/2)

Further genes annotated to more specific terms (34):
DHRS3 NFIB HOXC13 FAM149B1 OFD1 TSR2 DDX59 IGBP1 RNF135 PDE6D TOP2B XYLT2 KLHL15 PAICS CDH11 TM2D3 NR6A1 AMOTL1 FARS2 ZRSR2 FDFT1 ADARB1 RIPK4 MCM5 VPS50
SMARCAL1 TOPORS CPLANE1 KIAA0753 ALDH3A2 WDR37 KDM2B MASP1 LSS
